Organism: Homo sapiens
Source: Harmonizome dataset CTD Gene-Chemical Interactions
Set type: chemical
Association: gene-chemical associations by manual literature curation
Measurement: association by literature curation

Genes (108):
- ABCB1 (ATP binding cassette subfamily B member 1)
- ABCC1 (ATP binding cassette subfamily C member 1 (ABCC1 blood group))
- ABCC2 (ATP binding cassette subfamily C member 2)
- ACE (angiotensin I converting enzyme)
- ADAM9 (ADAM metallopeptidase domain 9)
- AGT (angiotensinogen)
- AHR (aryl hydrocarbon receptor)
- AIFM1 (apoptosis inducing factor mitochondria associated 1)
- AKT1 (AKT serine/threonine kinase 1)
- ALPI (alkaline phosphatase, intestinal)
- AOC1 (amine oxidase copper containing 1)
- ARNT (aryl hydrocarbon receptor nuclear translocator)
- ATF4 (activating transcription factor 4)
- ATG7 (autophagy related 7)
- AVP (arginine vasopressin)
- BAX (BCL2 associated X, apoptosis regulator)
- BBC3 (BCL2 binding component 3)
- BCL2 (BCL2 apoptosis regulator)
- BCL2A1 (BCL2 related protein A1)
- BCL2L1 (BCL2 like 1)
- BECN1 (beclin 1)
- BID (BH3 interacting domain death agonist)
- BIRC3 (baculoviral IAP repeat containing 3)
- BNIP3 (BCL2 interacting protein 3)
- CASP2 (caspase 2)
- CASP3 (caspase 3)
- CASP7 (caspase 7)
- CASP9 (caspase 9)
- CD28 (CD28 molecule)
- CDKN1A (cyclin dependent kinase inhibitor 1A)
- CFLAR (CASP8 and FADD like apoptosis regulator)
- CKB (creatine kinase B)
- CNMD (chondromodulin)
- CSF2 (colony stimulating factor 2)
- CXCL8 (C-X-C motif chemokine ligand 8)
- CYP1B1 (cytochrome P450 family 1 subfamily B member 1)
- DIO3 (iodothyronine deiodinase 3)
- EDN1 (endothelin 1)
- EDNRA (endothelin receptor type A)
- EDNRB (endothelin receptor type B)
- EGF (epidermal growth factor)
- EGFR (epidermal growth factor receptor)
- FBL (fibrillarin rRNA 2'-O-methyltransferase)
- G6PD (glucose-6-phosphate dehydrogenase)
- GRM5 (glutamate metabotropic receptor 5)
- GSTP1 (glutathione S-transferase pi 1)
- HIF1A (hypoxia inducible factor 1 subunit alpha)
- HMOX1 (heme oxygenase 1)
- HNRNPA1 (heterogeneous nuclear ribonucleoprotein A1)
- HRAS (HRas proto-oncogene, GTPase)
- HSPA5 (heat shock protein family A (Hsp70) member 5)
- HTR3A (5-hydroxytryptamine receptor 3A)
- IFNA1 (interferon alpha 1)
- IFNB1 (interferon beta 1)
- IFNG (interferon gamma)
- IGF1 (insulin like growth factor 1)
- IL17A (interleukin 17A)
- IL1A (interleukin 1 alpha)
- IL1B (interleukin 1 beta)
- IL6 (interleukin 6)
- IRF1 (interferon regulatory factor 1)
- JAK2 (Janus kinase 2)
- LEP (leptin)
- LGALS3 (galectin 3)
- MAP1LC3B (microtubule associated protein 1 light chain 3 beta)
- MAPK1 (mitogen-activated protein kinase 1)
- MAPK3 (mitogen-activated protein kinase 3)
- MCL1 (MCL1 apoptosis regulator, BCL2 family member)
- MMP1 (matrix metallopeptidase 1)
- MRPL41 (mitochondrial ribosomal protein L41)
- MYLK (myosin light chain kinase)
- NFE2L2 (NFE2 like bZIP transcription factor 2)
- NFKB1 (nuclear factor kappa B subunit 1)
- NFKBIA (NFKB inhibitor alpha)
- NR1I2 (nuclear receptor subfamily 1 group I member 2)
- NR3C1 (nuclear receptor subfamily 3 group C member 1)
- PARP1 (poly(ADP-ribose) polymerase 1)
- PCNA (proliferating cell nuclear antigen)
- PLD1 (phospholipase D1)
- PLD2 (phospholipase D2)
- POLR2A (RNA polymerase II subunit A)
- PRDX1 (peroxiredoxin 1)
- PRKCD (protein kinase C delta)
- PRL (prolactin)
- PTGS2 (prostaglandin-endoperoxide synthase 2)
- PTK2 (protein tyrosine kinase 2)
- RAF1 (Raf-1 proto-oncogene, serine/threonine kinase)
- REL (REL proto-oncogene, NF-kB subunit)
- RELA (RELA proto-oncogene, NF-kB subunit)
- REN (renin)
- RHOB (ras homolog family member B)
- RPS6KB1 (ribosomal protein S6 kinase B1)
- SLC2A5 (solute carrier family 2 member 5)
- SOD2 (superoxide dismutase 2)
- SOX17 (SRY-box transcription factor 17)
- SQSTM1 (sequestosome 1)
- TAT (tyrosine aminotransferase)
- TDO2 (tryptophan 2,3-dioxygenase)
- TGFB1 (transforming growth factor beta 1)
- TGFB2 (transforming growth factor beta 2)
- TNF (tumor necrosis factor)
- TNFAIP3 (TNF alpha induced protein 3)
- TNFSF10 (TNF superfamily member 10)
- TOP1 (DNA topoisomerase I)
- TP53 (tumor protein p53)
- TYR (tyrosinase)
- VCAM1 (vascular cell adhesion molecule 1)
- XIAP (X-linked inhibitor of apoptosis)

Gene set: Dactinomycin
Link: http://ctdbase.org/detail.go?type=chem&acc=D003609
